# Short Sleeper Syndrome

Organism: Homo sapiens
Source: DisGeNET, curated associations
Class: Disease or Syndrome

Associated genes (7):
- BHLHE41 (basic helix-loop-helix family member e41): score 0.32; CTD; 0 papers
- CHRNA4 (cholinergic receptor nicotinic alpha 4 subunit): score 0.30; CTD; 1 papers
- CHRNB2 (cholinergic receptor nicotinic beta 2 subunit): score 0.30; CTD; 1 papers
- HTR7 (5-hydroxytryptamine receptor 7): score 0.30; CTD; 1 papers
- IL1B (interleukin 1 beta): score 0.30; CTD; 1 papers
- POMC (proopiomelanocortin): score 0.30; CTD; 1 papers
- SLC6A3 (solute carrier family 6 member 3): score 0.30; CTD; 1 papers

UMLS: C0751509
